Transcription factor: ZNF451 (zinc finger protein 451)
Species: Homo sapiens
Database: ChEA3 tissue library, pancreas
Content: genes co-expressed with the factor in samples of this tissue

Co-expressed genes (300):
ZNF460, ZNF483, BIRC6, TULP4, ULK4, ZNF555, PALS2, RGPD8, ELF2, HERC1, KLHL11, SENP5, ZNF543, ARHGAP5, ANKRD36BP2, ZNF264, MAP3K4, LIN7C, MGA, ZNF407, RIMS2, UBE3A, ZDBF2, CLASP2, ZNF570,
MCPH1, NEK10, ZNF644, SYNE1, ERCC6L2, HAPSTR1, KANSL1L, VPS13C, CEP97, DYRK1A, MIB1, ALMS1, SMG1P1, EVI5, ZBTB37, GPATCH2L, DNAH14, RLIM, SDE2, ADGRV1, CEP85L, PDE4D, PTBP2, RASGEF1B, RBM39,
MPHOSPH9, SMG1P3, RIMBP3C, PHF3, RO60, TOGARAM1, ZZZ3, RICTOR, DNAH7, ZNF329, ZNF484, RGS22, DOP1A, ZNF557, CTD-2554C21.2, NBAS, NRSN1, UGGT2, IBTK, ATM, ZNF525, FAM169A, TET2, XRN1, ZBED6,
DNAL1, AKAP6, DMXL1, RLF, BCLAF1, USP45, ZNF426, SETX, BRWD1, RAB39A, DNAH6, SHPRH, PUS7L, RP11-497H16.5, SLC8A1, TRPM7, ZNF548, PPEF2, ZNF844, RALGAPA1, TTC21B, PCM1, ZNF529, DCAF16, POLK,
TIGD1, AGO3, EXOC8, OPRM1, ZBTB10, MEGF11, RAB33B, ZNF136, MSANTD4, PARGP1, RUFY3, PPIP5K2, SAR1B, ZNF805, ZNF418, LRRC37B, ZNF442, ICA1L, EML5, WHAMMP3, SENP6, SLC7A14, ZNF439, UNC80, DENND4A,
USP15, TOR1AIP2, LRP2BP, HELZ, USP37, NDUFS1, HYDIN, ZNF549, RP11-98J23.2, LCOR, RPP14, ZNF586, H4C5, IRAK1BP1, ZNF776, MCM9, ZNF639, ZNF675, JMJD1C, USP34, PIK3C3, HYDIN2, ZNF655, HFM1, GOLGA8N,
PLCG2, ZNF124, RANBP2, MDM4, YTHDC2, NAPG, STXBP5L, NRXN1, ZNF587B, LARP1B, MAGI2, SNX13, GXYLT1P4, ZNF441, GDAP2, ZBTB11, ZNF774, AVL9, GXYLT1P3, LNPEP, SPATA31G1, DDHD1, USP33, ZC3H14, SNIP1,
GPBP1, FNIP1, ANKRD20A3P, ATP6V0A2, RGPD5, ZSCAN25, ZMYM2, DIS3, KATNAL1, WNK3, WDR7, ATRNL1, H4C16, SNTG2, RGPD6, ZNF280D, ZNF788P, SCN8A, MAN1A2, FREM3, ZRANB1, XKR4, TRPM6, NUP210L, ABCC9,
MATR3, ZNF778, ZNF304, SAMD8, RAB21, PTK2, ZYG11B, ZNF134, LCORL, DMXL2, FER, TP53BP1, LINC00680, UBR2, FAM135B, DENND4C, INO80D, SMG1P4, CSPG4P11, R3HCC1L, FGGY, ZNF225, ZNF24, RALGAPA1P1, NEK4,
PDE12, CPLANE1, ZNF791, ASB4, CNKSR3, ZNF510, METTL25, ZNF773, BTBD3, GPALPP1, PRXL2C, RP11-484L7.2, SFMBT2, DRC5, ZNF772, RBSN, CSNK1G1, JMY, MCF2L2, ZFAND4, PIKFYVE, TPM3P9, B4GALNT2, BTBD8, SMAD2,
MRPL42, C20orf173, ZNF419, GUSBP9, CDC27, DSCAM, ZNF382, CHMP1B2P, BRAP, HACE1, ZNF121, PPM1K, H4C2, PHLPP2, CDC42EP3P1, DNAJB14, HSPA8P19, GALK2, COX18, KLHL24, POMK, RP11-12A20.7, WDR33, SLC1A6, NIM1K,
PLCD4, SMU1, ZNF571, CPEB4, DGKE, RP11-124L9.6, KDM4C, ATR, SPTB, SP4, FLVCR1, CACUL1, STK33, VCPIP1, GUSBP1, FAM171B, MTPAP, PIK3R3, ZNF700, RP11-1280N14.3, GOLGA8J, NBPF3, ZNF765, ZNF667, KCNAB1
